# nucleotide phosphorylation

Organism: Homo sapiens
Source: Harmonizome dataset GO Biological Process Annotations
Set type: biological process
Association: gene-biological process associations from curated gene annotations
Measurement: association by literature curation

The process of introducing one or more phosphate groups into a nucleotide to produce a phosphorylated nucleoside. (Gene Ontology, GO_0046939)

Genes (32):
AK1, AK2, AK5, AK6, AK7, AK8, AK9, CARD11, CASK, CMPK1, CMPK2, DLG1, DLG2, DLG3, DLG4, DTYMK, GUK1, MAGI3, MPP1, MPP2, MPP3, NME1, NME3, NME4, NME5,
NME6, NME7, NME8, NME9, PNKP, RP2, TJP2

Link: http://amigo.geneontology.org/amigo/term/GO:0046939
